# nuclear polyadenylation-dependent snRNA catabolic process

Organism: Sus scrofa
Source: Gene Ontology annotations
Aspect: biological process
Evidence codes: IBA biological aspect of ancestor

The chemical reactions and pathways occurring in the nucleus and resulting in the breakdown of a small nuclear RNA (snRNA) molecule, initiated by the enzymatic addition of a sequence of adenylyl residues (polyadenylation) at the 3' end the target snRNA.

Genes annotated directly (1):
- ZCCHC7 (zinc finger CCHC-type containing 7): involved in, IBA

Identifier: GO:0071037
Parent terms: is a snRNA catabolic process; is a nuclear RNA surveillance
